Organism: Macaca mulatta
Source: Gene Ontology annotations
Aspect: biological process
Evidence codes: IEA electronic annotation

Genes annotated directly (1):
- CDT1 (chromatin licensing and DNA replication factor 1): involved in, IEA

GO term: mitotic pre-replicative complex assembly
Any pre-replicative complex assembly involved in mitotic cell cycle DNA replication.
Identifier: GO:1902985
Synonyms: nuclear pre-replicative complex assembly involved in mitotic cell cycle; pre-replicative complex assembly involved in mitotic cell cycle DNA replication
Parent terms: is a pre-replicative complex assembly involved in nuclear cell cycle DNA replication; is a mitotic cell cycle process; part of mitotic DNA replication
